# cytoskeleton

Organism: Danio rerio
Source: Gene Ontology annotations
Aspect: cellular component
Further genes annotated only to more specific terms: 615
Evidence codes: IBA biological aspect of ancestor; IEA electronic annotation; ISS sequence or structural similarity

A cellular structure that forms the internal framework of eukaryotic and prokaryotic cells. The cytoskeleton includes intermediate filaments, microfilaments, microtubules, the microtrabecular lattice, and other structures characterized by a polymeric filamentous nature and long-range order within the cell. The various elements of the cytoskeleton not only serve in the maintenance of cellular shape but also have roles in other cellular functions, including cellular movement, cell division, endocytosis, and movement of organelles.

Genes annotated directly: located in, IEA (455):
abi1a, abi1b, abi2a, abi2b, abi3a, abl1, abl2, abraa, abraxas2, acte1, actr2a, actr2b, actr3b, add3a, aif1l, ambra1a, ambra1b, ank1a, ank1b, ank2a, ank2b, ank3a, ank3b, apc2, arhgap21a,
arhgap21b, arhgap24, arhgap25, arhgap39, arhgap46b, atat1, baiap2a, baiap2b, baiap2l1a, baiap2l1b, bcas3, bfsp1, brk1, camsap1a, camsap1b, camsap2a, camsap2b, camsap3, capzb, catip, ccdc181, ccdc197, ccsapa, cd2ap, cdc42se1,
cdc42se2, cenpe, cfap144, cfap73, cisha, ckap2l, clasp1b, clasp2, clip1a, clip1b, cobl, coro1ca, cstpp1, ctnna1, ctnna2, cttn, daam1a, daam1b, daam2, dbnlb, dclk1a, dclk2a, dclk2b, dctn2, dctn6,
diaph2, dmd, dnah10, dnah5, dnah5l, dnajc7, dnal4a, dnhd1, dnmbp, dnmt3ba, drc4, drc5, drc9, dspa, dspb, dst, dync1i1a, dync1i1b, dync1i2a, dync1i2b, dync1li1, dync1li2, dync2h1, dynlt1a, dynlt1b,
eml1, eml5, eml6, enah, enkd1, enkur, epb41a, epb41b, epb41l2, epb41l3a, epb41l4a, eppk1, evlb, evpla, evplb, eys, fam161a, fam161b, fer, fermt2, fes, fgd, fgd1, fgd4a, fgd4b,
fgd5a, fgd5b, fgd6, fhdc1, fhdc2, fhdc3, fhdc4, flii, flna, flnba, flnca, flncb, fmn1, fmn2a, fmn2b, fmnl1a, fmnl1b, fmnl2a, fmnl2b, fnbp1a, fnbp1b, fnbp1l, frmd4a, frmd4ba, frmd4bb,
fscn1b, fscn2a, fuz, gapdh, gas2a, gas2b, gas2l1, gas2l2, gas2l3, gfap, gper1, gphna, gphnb, grid2ipa, gsna, haus6, hook1, hook2, hook3, ift54, inf2, inpp5d, inppl1a, inppl1b, invs,
ivns1abpa, ivns1abpb, jmy, jupa, katnal1, katnal2, katnb1, katnbl1, kif13a, kif13ba, kif13bb, kif16bb, kif17, kif19, kif1aa, kif1ab, kif1b, kif1ca, kif21a, kif21b, kif22, kif25, kif26aa, kif26ab, kif26ba,
kif26bb, kif2a, kif2c, kif3a, kif3b, kif3ca, kif3cb, kif5aa, kif5ab, kif5ba, kif5bb, kif5c, kif6, kif7, kifbp, kifc1, kifl, klc1a, klc2, klhl2, klhl3, klhl4, klhl5, krit1, lca5,
lcp1, limk1b, llgl2, lmod1b, lpxn, macf1a, macf1b, maea, map2, map2k6, map4l, map6a, map6b, map6d1, map7a, map7b, map7d1a, map7d1b, map7d2a, map7d2b, map7d3, mapre3a, mapre3b, mapta, maptb,
marcksl1a, marcksl1b, mark1, mical1, mical3a, mical3b, micall1a, micall2a, mid1, mid1ip1a, mid1ip1b, mid2, mpripa, mpripb, msrb1a, msrb1b, mycbp2, myh9a, myh9b, myo10, myo10l1, myo10l3, myo15aa, myo15ab, myo15b,
myo18aa, myo18ab, myo3a, myo3b, myo7aa, myo7ab, myo7ba, myo7bb, nav1a, nav1b, nav2a, nav2b, nav3, ndel1a, ndel1b, nefma, nefmb, nek8, nphp4, nsmfb, pafah1b1a, pafah1b1b, palld, pdlim2, pdlim7,
peak1, pfn1, pfn2b, pgm5, pkn2b, pleca, plecb, plekhh1, plekhh2, plekhh3, ppl, ppp1r12c, ppp1r42, ppp1r9a, ppp1r9ala, ppp1r9alb, ppp1r9ba, ppp1r9bb, pstpip1a, ptpn13, ptpn20, ptpn21, ptpn3, ptpn4a, ptpn4b,
pxna, pxnb, raph1a, raph1b, rassf3, rassf5, rcc2, rflnb, rnd1a, rock2a, sack1a, sack1b, sack1c, sack1ga, sack1gb, sack1ha, sack1hb, scin, scinlb, septin12, septin15, septin7b, septin9a, septin9b, sgcd,
sgce, sgcg, shroom1, shroom2a, shroom2b, shroom3, shroom4, shtn1, si:cabz01066312.1, si:ch211-114n24.6, si:ch211-195o20.7, si:ch211-203d1.3, si:ch211-241j12.3, si:ch211-266i6.3, si:ch73-281i18.3, si:ch73-281i18.4, si:ch73-362m14.4, si:ch73-375g18.1, si:dkey-178k16.1, si:dkey-26i13.8, si:dkey-29b11.3, si:dkey-40c11.2, snta1, sntb2, sntg1,
sntg2, spast, specc1la, specc1lb, spire1a, spire1b, spire2, sptan1, sptb, sptbn1, sptbn2, sptbn4b, sptbn5, ssh1a, ssh1b, ssh2a, ssh2b, stk36, svbp, svila, svild, syne1a, syne1b, syne2a, syne2b,
synpo2la, synpo2lb, tacc1, tacc2, tbce, tchp, tek, tlk2, tln1, tln2a, tln2b, tmod1, tmod2, tmsb, tmsb2, tpm3, tpm4b, tpma, tppp3, tradd, trib2, trim36, trim54, trim67, trim9,
triobpb, trip10a, trip10b, ttc17, ttll3, ttll6, tuba1b, tuba1c, tuba2, tuba4l, tubb1, tubb2b, tubb6, tube1, twf2b, ubxn11, utrn, vaspb, vill, wasa, wasf1, wasf2, wasf3a, wasla, wdr90,
zgc:109889, zgc:114123, zgc:158689, zmp:0000001167, zyx

Genes annotated directly: located in, ISS; IEA (4):
- cfap276 (cilia and flagella associated protein 276)
- ripor2 (RHO family interacting cell polarization regulator 2)
- actb2 (actin, beta 2)
- src (SRC proto-oncogene, non-receptor tyrosine kinase)

Genes annotated directly: is active in, IBA (30):
krt18a.1, krt1-19d, rhoga, rhobtb1, kank1b, rhobtb4, krt96, rock1, cdc42ep4b, prepl, krt1-19e, add3b, kank1a, cimap1b, krt1-c5, cfap58, kank4, rhobtb2b, si:dkeyp-38g8.5, cdc42ep1b, plekhn1, dyrk2, bfsp2, krt18a.2, zgc:113426,
cdc42ep5, ccdc146, cdc42bpab, krt15, cdc42bpb

Genes annotated directly: is active in, IBA | located in, IEA (12):
klhl41a, fhod3a, lmod2b, rock2b, add1, add2, klhl41b, lmod2a, fhod3b, lmod1a, lmod3, fhod1

Identifier: GO:0005856
Parent terms: is a intracellular membraneless organelle
Child terms with annotated genes: axoneme (85); septin ring (14); spectrin-associated cytoskeleton (3); actin cytoskeleton (268); microtubule cytoskeleton (524); cortical cytoskeleton (31); septin cytoskeleton (19); ciliary rootlet (1); intermediate filament cytoskeleton (38); polymeric cytoskeletal fiber (195); presynaptic cytoskeleton (2); postsynaptic cytoskeleton (6); spindle matrix (2)
